# ZNF514 (zinc finger protein 514)

Organism: Homo sapiens
Source: ChIP-Atlas target genes
Method: ChIP-seq peaks within 5 kb of the transcription start site, averaged over public experiments; at most 1,000 genes are listed

Genes ranked by mean peak score (129):
GTPBP6, COL23A1, LOC102724652, CRYAA, FRG2C, DUX4, CNOT3, MTRNR2L1, CASC3, USP17L22, USP17L20, STAT6, CCDC200, NPDC1, ENTPD2, FRG2, TEX19, CDON, FCMR, CYP4F11, LGR6, SPAAR, COL6A1, TRIM24, WNT7B,
GAGE1, TTC1, GPR137, TLCD5, NTN5, ZNF527, PLEC, PARP10, MAN2B2, C3, ZNF233, ZNF829, ZNF568, ARSA, SPSB1, RAB7B, OPRL1, PWWP2B, CASP7, RASA4B, FXYD7, FXYD1, LINGO1, FSCN2, SPDYE14,
SPDYE10, TSEN15, USP17L5, USP17L30, USP17L29, USP17L28, USP17L27, USP17L26, USP17L25, USP17L24, ACTN2, ADARB1, RSPH4A, JPH2, SH3BP4, GAGE12J, GAGE12G, GAGE12D, GAGE7, GAGE6, GAGE5, GAGE4, GAGE12I, GAGE12F, GAGE12B,
SPRING1, SERPINA12, RNFT2, ZNF383, SPACA6, RASGRF1, CPN2, ECE1, ACTRT2, RASA3, NRSN2, SLC22A12, SELL, ST3GAL4, WASF2, SLC22A7, ZNF773, FOXK1, ZNF565, ZNF146, RUFY1, PTPRU, EBI3, SMG8, RASD2,
ZNF585A, PLK5, CD300A, OBSL1, INHA, SMG7, SIM2, RABGAP1L, CALY, PROZ, UBE2QL1, TBXA2R, ADAMTS10, MRGPRF, PRKCD, CDRT4, CALML5, CIC, ASGR2, APOBEC3A_B, APOBEC3A, EBF1, GOLGA6L4, FNDC10, ASGR1,
NFATC2IP, ZNF71, ZNF260, GPR42
